# K63-linked deubiquitinase activity

Organism: Mus musculus
Source: Gene Ontology annotations
Aspect: molecular function
Evidence codes: IBA biological aspect of ancestor; IDA direct assay; IEA electronic annotation; ISO sequence orthology; ISS sequence or structural similarity; NAS non-traceable author statement

Hydrolysis of a ubiquitin unit from a ubiquitinated protein linked via the Lys63 residue of ubiquitin.

Genes annotated directly (13):
- Atxn3 (ataxin 3): enables, ISS; IEA; ISO
- Cyld (CYLD lysine 63 deubiquitinase): enables, IDA PMID:16501569; IDA PMID:29291351; IDA (has input Nlrp6) PMID:32424362; IBA; 1 more
- Desi2 (desumoylating isopeptidase 2): enables, ISS; IEA; ISO
- Otud4 (OTU domain containing 4): enables, IDA PMID:29395066; IBA; IEA; ISO
- Otud5 (OTU domain containing 5): enables, ISS; IBA; IEA; ISO; 1 more
- Psmd14 (proteasome (prosome, macropain) 26S subunit, non-ATPase, 14): enables, ISS; IEA; ISO
- Stambp (STAM binding protein): enables, IEA; ISS; IBA; ISO
- Stambpl1 (STAM binding protein like 1): enables, IEA; ISS; IBA; ISO
- Usp27x (ubiquitin specific peptidase 27, X chromosome): enables, IDA PMID:27013495
- Usp53 (ubiquitin specific peptidase 53): enables, ISS; ISO
- Usp54 (ubiquitin specific peptidase 54): enables, IEA; ISO
- Usp8 (ubiquitin specific peptidase 8): enables, IEA; ISO
- Usp9x (ubiquitin specific peptidase 9, X chromosome): enables, ISS; ISO

Genes annotated directly: enables, ISO (4):
- Brcc3dc (BRCA1/BRCA2-containing complex, subunit 3, domain containing)
- Usp14 (ubiquitin specific peptidase 14)
- Brcc3 (BRCA1/BRCA2-containing complex, subunit 3)
- Tnfaip3 (tumor necrosis factor, alpha-induced protein 3)

Complexes and other annotated entities (1):
- BRCA1-A complex: enables, NAS PMID:20656689

Identifier: GO:0061578
Synonyms: K63-specific deubiquitinase activity; Lys63-specific deubiquitinase activity
Parent terms: is a deubiquitinase activity
